xanthomatosis
Mus musculus, Rat Genome Database disease ontology annotations

A lipid storage disease that is characterized by the desposition of yellowish cholesterol-rich material in tendons or other body parts.

Identifier: DOID:3345
Synonyms: xanthelasmatosis; Xanthoma; xanthomas; xanthomatoses
Parent terms: is a lipid metabolism disorder; is a lipid storage disease
Child terms with annotated genes: cerebrotendinous xanthomatosis (41); Hyperlipemia with Familial Hypercholesterolemic Xanthomatosis (1)
Evidence codes: IGI genetic interaction; IMP mutant phenotype; ISO sequence orthology

Genes annotated directly (6):
- Abcc6 (ATP-binding cassette, sub-family C member 6): ISO from ClinVar PMID:16086317
- Abcg5 (ATP binding cassette subfamily G member 5): ISO from CTD PMID:11138003; ISO from ClinVar PMID:25741868
- Cyp27a1 (cytochrome P450, family 27, subfamily a, polypeptide 1): ISO from ClinVar PMID:17697869
- Ldlr (low density lipoprotein receptor): ISO from ClinVar PMID:11668627; ISO PMID:22293196
- Nlrp3 (NLR family, pyrin domain containing 3): exacerbates, IGI PMID:30354239
- Soat1 (sterol O-acyltransferase 1): IMP PMID:30354239

Further genes annotated to more specific terms (41):
- Aamp (angio-associated migratory protein)
- Ankzf1 (ankyrin repeat and zinc finger domain containing 1)
- Apoe (apolipoprotein E)
- Arpc2 (actin related protein 2/3 complex, subunit 2)
- Atg9a (autophagy related 9A)
- Catip (ciliogenesis associated TTC17 interacting protein)
- Cfap65 (cilia and flagella associated protein 65)
- Cnot9 (CCR4-NOT transcription complex, subunit 9)
- Cnppd1 (cyclin Pas1/PHO80 domain containing 1)
- Cryba2 (crystallin, beta A2)
- Des (desmin)
- Dnajb2 (DnaJ heat shock protein family (Hsp40) member B2)
- Dnpep (aspartyl aminopeptidase)
- Fev (FEV transcription factor, ETS family member)
- Glb1l (galactosidase, beta 1-like)
- Gmppa (GDP-mannose pyrophosphorylase A)
- Gpbar1 (G protein-coupled bile acid receptor 1)
- Ihh (Indian hedgehog)
- Mir26b (microRNA 26b)
- Mir375 (microRNA 375)
- Nhej1 (non-homologous end joining factor 1)
- Obsl1 (obscurin-like 1)
- Plcd4 (phospholipase C, delta 4)
- Pnkd (paroxysmal nonkinesiogenic dyskinesia)
- Prrt2 (proline-rich transmembrane protein 2)
- Resp18 (regulated endocrine-specific protein 18)
- Retreg2 (reticulophagy regulator family member 2)
- Rnf25 (ring finger protein 25)
- Slc11a1 (solute carrier family 11 (proton-coupled divalent metal ion transporters), member 1)
- Slc23a3 (solute carrier family 23 (nucleobase transporters), member 3)
- Speg (SPEG complex locus)
- Stk16 (serine/threonine kinase 16)
- Tmbim1 (transmembrane BAX inhibitor motif containing 1)
- Tmem198 (transmembrane protein 198)
- Ttll4 (tubulin tyrosine ligase-like family, member 4)
- Tuba4a (tubulin, alpha 4A)
- Usp37 (ubiquitin specific peptidase 37)
- Vil1 (villin 1)
- Wnt10a (WNT family member 10A)
- Zfand2b (zinc finger, AN1 type domain 2B)
- Zfp142 (zinc finger protein 142)
